# TPRX1 (tetrapeptide repeat homeobox 1)

Organism: Homo sapiens
Source: ChEA3 tissue library, prostate
Content: genes co-expressed with the factor in samples of this tissue

Co-expressed genes (300):
RP11-488L18.6, RP11-46A10.8, HDAC1P2, VSX1, PDCL3P6, TGIF2P1, ARPC3P2, GS1-304P7.2, CYCSP4, CHCHD2P5, AKR7A2P1, RP11-291L19.1, RPL34P6, RP11-426K3.1, FUCA1P1, RPL23AP36, CTA-215D11.4, RP11-173A6.2, DRC7, RP11-395P16.1, ECEL1P2, MTATP6P17, MTATP6P16, RPL23AP23, RP4-631H13.4,
RDH8, AL132640.1, MTCO1P17, CLEC4M, LAMTOR5P1, RP5-1087E8.2, RP11-439E19.6, AC105402.2, MTND5P35, PDC, AGPS-DT, AC007279.2, FAM228A, MTCO2P16, AC073415.2, RP11-586E1.1, COX6CP14, RP11-365O16.5, AC073410.1, MTATP6P26, BEST2, AC121251.1, RP11-739N20.3, AC105402.3, RPL18AP7,
RP11-690I21.1, AC074117.13, WDR64, MTCO2P17, MTND3P2, FANCD2OS, MTCO3P17, NXPH2, AC140076.1, MTCO1P21, ABCG8, POLHP1, AC094019.4, AC009303.3, MTND4P26, RP11-565P22.6, RP11-1029M24.4, AC009336.19, AC092798.2, PPP2R2DP1, ATP5MC2P3, RP11-565J7.1, PHB1P11, RP11-175B9.2, MTND5P18,
BANF1P4, LDHAP2, RP11-562I5.2, SPATA46, PGAM1P4, AC108463.2, RP11-287D1.3, AC093162.3, AC109829.1, CTA-253N17.1, PRR13P1, RPL21P32, SEC13P1, RP11-488L18.3, OR2L9P, HMGB1P27, RP1-102G20.4, RP11-349N19.2, MTND5P14, C1orf146, DUTP6, RP11-479F13.1, RP11-29H23.7, ASS1P2, OR2T32P,
RP13-1056D16.2, OR2L8, SMARCE1P6, RP11-466F5.3, RP11-378J18.6, NTSR2, DPPA2P2, RP11-68I18.2, LCE5A, OR2AK2, MTND5P21, RP11-537E18.1, OR2L2, AC006461.2, OR2L6P, AK2P2, RP4-800M22.4, CPO, TRPM1, AC064836.3, CHRND, RP11-585F1.6, EMX1, EEF1A1P32, SETP9,
RP11-363I22.3, RP5-1061H20.3, EEF1B2P7, RP11-564A8.8, CLK3P2, RP4-800M22.2, AC097523.1, FCRL4, OR2L1P, OR2L3, OR2T8, BOLA2P2, MTCO3P43, USP29, RP11-536L3.4, IL19, KRT18P52, RP5-926E3.1, CFAP141, RP11-393M18.5, UBBP2, DUSP5P1, GPR75-ASB3, AC009477.7, CIAO2AP2,
RP4-612B18.1, SPMIP3, MTND4P23, PNPLA5, SSX5, OR2M4, HNRNPA1P59, RP11-88L20.1, AC018867.1, RP11-6C10.1, AC011742.3, UQCRBP2, PTGES3P2, AC066692.3, GLULP6, RP4-775D17.1, AC013399.3, AC108032.1, MTCO1P54, AC092162.2, AC016717.1, CHCHD4P5, RPS29P6, AC083855.5, MTND3P5,
RP11-107G24.3, RP11-466F5.4, RP11-21M7.2, RP11-136C24.1, RP3-435K13.1, AC007559.1, ATP6V0E1P2, AC110754.3, LYZL4, RP11-32P22.1, SLAMF6P1, AC104306.1, AC074290.1, RPL23AP92, DYNLT3P2, AC068135.1, SLC22A14, KB-1592A4.16, FDPSP1, ECEL1P1, RP11-548N1.1, SULT6B1, MTND4LP14, RP11-815I22.1, SNRPFP4,
AADACL3, CTD-2272D18.2, DPPA3P1, GHC-210E9.2, CTD-2342N23.2, AC114760.1, RPL5P7, PCED1CP, SCTR, MIA, MTND6P24, NDUFA3P3, NRBF2P2, RP11-760D2.13, AC098828.3, CLRN1, RP11-423F24.3, OSTCP2, RP11-341N2.5, RP11-382D8.3, MTND4P11, KRT8P15, AC007256.5, TAF13P2, CYCSP10,
RP11-512G4.1, CTD-2248H3.1, AC068042.1, RP1-206D15.5, TMSB10P1, RP11-134C1.1, GABRR1, SCN5A, HMGN2P19, AC016700.6, LYG2, ADCY10, RP11-27M5.1, AC005539.2, RP11-452J6.2, FO538757.2, AC010150.1, RPL23AP60, AC017078.1, AC008171.1, RP11-311B14.1, MIX23P3, NPM1P48, SETP8, OR13Z2P,
RPS15AP12, MTND5P28, MTND5P30, C2orf66, OR7E121P, MTND3P17, OR7E28P, KRT18P17, AC073069.2, ZSCAN4, FOXE3, NHLH1, AC007389.1, RP11-448G4.2, SLC22A13, RPL21P33, SULT1C2P2, KCNJ9, TPMTP2, HNRNPA1P47, SAP18P3, GMCL1P2, RP4-597J3.1, RP11-544M22.3, PRLH,
AC069154.4, AC008280.1, NBPF5P, IGHVII-23-1, AC079248.1, OR3D1P, TMEM150B, AC093142.2, AXDND1, PLGLA, GCKR, LYARP1, LIMS4, MYL6BP1, GAPDHP20, KCNK2, VWC2L, KRT18P39, RPS7P3, GS1-304P7.1, RP11-267J23.1, ARSF, RP11-55K22.2, AC005042.2, SNX18P4
